Alternating Hemiplegia of Childhood 2
Homo sapiens, Rat Genome Database disease ontology annotations

Alternating hemiplegia of childhood is a rare syndrome characterized by infantile onset of episodic hemi- or quadriplegia. Most cases are accompanied by dystonic posturing, choreoathetoid movements, abnormal ocular movements, developmental delay, and progressive cognitive impairment. Alternating hemiplegia of childhood-2 (AHC2) is caused by heterozygous mutation in the ATP1A3 gene on chromosome 19q13. (OMIM)

Identifier: DOID:9001300
Synonyms: AHC2
Parent terms: is a alternating hemiplegia of childhood
Evidence codes: IAGP association of genotype and phenotype

Genes annotated directly (1):
- ATP1A3 (ATPase Na+/K+ transporting subunit alpha 3): IAGP from ClinVar; IAGP from OMIM; IAGP from ClinVar PMID:15260953; 13 more
